Organism: Candida tropicalis MYA-3404
Source: Gene Ontology annotations
Aspect: molecular function
Evidence codes: IEA electronic annotation

Genes annotated directly (1):
- FAS1 (tetrafunctional fatty acid synthase subunit): enables, IEA

GO term: enoyl-[acyl-carrier-protein] reductase [NAD(P)H] activity
Catalysis of the reaction: acyl-[acyl-carrier protein] + NAD(P)+ = trans-2,3-dehydroacyl-[acyl-carrier protein] + NAD(P)H + H+.
Identifier: GO:0016631
Synonyms: enoyl-[acyl-carrier protein] reductase activity; enoyl-[acyl-carrier-protein] reductase activity (NAD(P)H); enoyl-ACP reductase activity; enoyl-acyl carrier protein reductase
Parent terms: is a oxidoreductase activity, acting on the CH-CH group of donors, NAD or NADP as acceptor
Child terms with annotated genes: enoyl-[acyl-carrier-protein] reductase (NADH) activity (1)
